# METAP1D

Organism: Homo sapiens
Source: miEAA, NPInter mature

microRNAs (10):
hsa-miR-190b-5p, hsa-miR-146b-5p, hsa-miR-146a-3p, hsa-miR-7153-5p, hsa-miR-382-5p, hsa-miR-140-3p, hsa-miR-190a-5p, hsa-miR-3118, hsa-miR-379-3p, hsa-miR-134-5p
